NONHSAG025886
Homo sapiens, miEAA, NPInter mature

microRNAs (3):
hsa-miR-485-3p, hsa-miR-670-5p, hsa-miR-6884-5p
